Organism: Homo sapiens
Source: Enrichr library Achilles fitness
Set type: genes whose shRNA knockdown changes the fitness of a cancer cell line more than in other lines
Resource: http://www.broadinstitute.org/achilles

Fitness increased (59):
ANP32B ANXA8 AP2M1 AQP12A CFD CHAF1A CXCL1 DDB1 DHRS13 DRD4 EAF2 EIF2B3 EIF2S2 FAU GFPT2 GLE1 GPR19 GTPBP1 H1-7 H3C10 ILF3 ISCU ITGB3BP KLK8 KRTAP23-1
LIMD1 LSM3 LTB4R MAP3K8 MED14 MS4A2 NUB1 OGDH PCDHGA5 PEBP4 PKM PLXNB1 POLD1 POU4F3 PPP6C PRPF6 PSKH1 PSMA2 PSMD12 RAD9A RBM17 RIN2 SERTAD3 SGCE SLC26A6
SLC30A7 STAT6 TPK1 TUBGCP3 UBL4B UBR5 USP37 VEZF1 ZNF579

Fitness decreased (79):
A2ML1, AASDHPPT, ACAA1, ACTRT3, ADAM21, AGTRAP, AKNA, ARHGAP15, ARHGEF1, ATP6V1B1, CBX7, CHEK2, CLEC3B, COL13A1, CPAP, CWC22, CYC1, DBN1, DDX27, DRD2, EFEMP1, EGFL7, EHBP1, ELAVL1, ELP3,
EPCAM, ETV6, FBN2, FCGR2C, FZD3, GAD2, GRIA4, GRIN3A, HAUS1, HOXD13, HSDL2, IFI16, INSM2, KCNK4, LSAMP, LSM1, LY75, LYPLAL1, MARF1, MCM6, MRPL38, NDUFAB1, NKX2-5, NUP58, PCDH15,
PCDHB9, PPP1R2, PRKAR1A, PRSS35, PSMA7, PTBP3, RABL2A, RABL2B, RHOB, RNASE4, RNF168, RNF20, RPL34, S100A7A, SALL1, SEMA3A, SLC37A1, SPOCK1, SRY, TAS2R45, TEAD1, TFAP4, THOC7, TMEM126B, TNPO3,
TRAT1, TXNDC15, UQCRQ, ZNF585A

Set: GB1-central nervous system
